# glucosaminyl-phosphatidylinositol O-acyltransferase activity

Organism: Xenopus tropicalis
Source: Gene Ontology annotations
Aspect: molecular function
Evidence codes: IBA biological aspect of ancestor

Catalysis of the reaction: 6-(alpha-D-glucosaminyl)-1-(1,2-diacyl-sn-glycero-3-phospho)-1D-myo-inositol + fatty acyl-CoA = 2-acyl-6-(alpha-D-glucosaminyl)-1-(1,2-diacyl-sn-glycero-3-phospho)-1D-myo-inositol + CoA.

Genes annotated directly (1):
- pigw (phosphatidylinositol glycan anchor biosynthesis class W): enables, IBA

Identifier: GO:0032216
Synonyms: glucosaminyl-phosphotidylinositol O-acyltransferase activity
Parent terms: is a acyltransferase activity, transferring groups other than amino-acyl groups
